Thymic hyperplasia
Homo sapiens, Enrichr library Rare Diseases GeneRIF ARCHS4 Predictions

Set type: genes associated with a disease
Resource: https://www.ncbi.nlm.nih.gov/gene/about-generif

Genes (200):
DENND1C CD274 VAV1 EPSTI1 CCDC88B CD40 MAPKAPK2 EFHD2 EHBP1L1 TRIM25 MVP HLA-DRB1 WIPF1 MOB3A LAPTM5 KLF13 MYD88 TLR2 TAP1 IL4R IL1RN SLAMF7 RNF19B TNIP1 DHX58
LILRB4 NLRC5 APBB1IP CD4 CASP5 CDC42SE1 IRF5 CASP4 ADAM8 DUSP2 SIPA1 SQOR PARP14 SLC15A3 SECTM1 PTPN6 ARHGEF1 NCF2 NBEAL2 HCK TFEB RUNX3 PSD4 JAK3 PARP12
CYTH1 EHD1 TGFB1 GAK ISG20 LILRB3 CSK IL10RA TYK2 ITGAX UNC93B1 IL27 NCF1C IRF9 ARAP1 VASP ELL SOCS1 OAS1 WAS OGFR OASL HLA-DMB NFKBIE TEP1
PILRA TCIRG1 IL15RA MSC CYTH4 KIAA0040 HLA-E FMNL3 PPP1R18 DUSP5 GRN HLA-B SIGLEC1 PPM1M SMAP2 PML PFKFB3 HLA-DPA1 CTSH PTPN1 LSP1 APOL6 LCP1 LAP3 LGALS9
MAN2B1 NFKB2 OSCAR IFI35 IFIH1 RAC2 ICAM1 RFTN1 FMNL1 PIK3R5 HLA-DPB1 XXBAC-BPG246D15.9 CD48 TNFRSF1B LILRB1 MX1 RASAL3 ELF4 GPR132 NCKAP1L FCGRT DTX3L THEMIS2 MYO1G SOCS3
IRF7 STXBP2 NOD2 NINJ1 RPS6KA1 HCLS1 PARP10 SBNO2 TNFSF9 HLA-DRB3 MOB3C SUN2 GMIP PIK3CD OAS2 SH3BP1 STAT5A LCP2 TMEM127 SASH3 TNFAIP2 CD53 MX2 CD3E GRK2
RELB RASSF5 AKNA SUSD6 SLAMF1 TNFRSF14 GBP4 LITAF MYO9B ADGRE5 STX11 NCF1 IFI16 MGAT1 ARHGAP4 HELZ2 PIM3 RHOG AMPD3 LYN ZC3H12A ADORA2A LRP10 IRF1 TICAM1
HLA-A PLEKHO1 GBP2 STAT6 CORO1A CCR5 ZNFX1 BCL3 TRAF1 ARHGAP30 GNAI2 ADPRH PRKCD TNFAIP8 NCF1B NFKB1 GPSM3 ARHGAP45 RAPGEF1 LILRB2 ARHGAP27 TRIM22 TYMP APOL3 ARID5A
